# histone H3Y41 kinase activity

Organism: Sus scrofa
Source: Gene Ontology annotations
Aspect: molecular function
Evidence codes: IEA electronic annotation; ISS sequence or structural similarity

Catalysis of the reaction: histone H3-tyrosine (position 41) + ATP = histone H3-phosphotyrosine (position 41) + ADP. This reaction is the addition of a phosphate group to the tyrosine residue at position 41 of histone H3.

Genes annotated directly (1):
- JAK2 (Janus kinase 2): enables, ISS; IEA

Identifier: GO:0035401
Synonyms: histone H3-Y41 kinase activity; histone kinase activity (H3-Y41 specific); histone tyrosine kinase activity (H3-Y41 specific); histone-tyrosine kinase activity (H3-Y41 specific)
Parent terms: is a protein tyrosine kinase activity; is a histone H3 kinase activity
